Organism: Homo sapiens
Source: Rat Genome Database disease ontology annotations
Evidence codes: IAGP association of genotype and phenotype

Genes annotated directly (1):
- ATG5 (autophagy related 5): IAGP from ClinVar; IAGP from OMIM

Disease: autosomal recessive spinocerebellar ataxia 25
An autosomal recessive cerebellar ataxia that has material basis in homozygous mutation in the ATG5 gene on chromosome 6q21.
Identifier: DOID:0080259
Synonyms: SCAR25
Parent terms: is a autosomal recessive cerebellar ataxia
